Organism: Homo sapiens
Source: Harmonizome dataset GO Cellular Component Annotations 2015
Set type: cellular component

Genes (26):
- DMAP1 (DNA methyltransferase 1 associated protein 1)
- BLM (BLM RecQ like helicase)
- BAZ1B (bromodomain adjacent to zinc finger domain 1B)
- SMARCAD1 (SNF2 related chromatin remodeling ATPase with DExD box 1)
- XRCC2 (X-ray repair cross complementing 2)
- TONSL (tonsoku like, DNA repair protein)
- RAD51C (RAD51 paralog C)
- RAD51B (RAD51 paralog B)
- PCNA (proliferating cell nuclear antigen)
- BCL6 (BCL6 transcription repressor)
- RAD51D (RAD51 paralog D)
- HDAC2 (histone deacetylase 2)
- XRCC3 (X-ray repair cross complementing 3)
- UHRF1 (ubiquitin like with PHD and ring finger domains 1)
- SMARCA5 (SNF2 related chromatin remodeling ATPase 5)
- MMS22L (MMS22 like, DNA repair protein)
- DNMT1 (DNA methyltransferase 1)
- ZRANB3 (zinc finger RANBP2-type containing 3)
- TP53 (tumor protein p53)
- NBN (nibrin)
- UBE2B (ubiquitin conjugating enzyme E2 B)
- TP53BP1 (tumor protein p53 binding protein 1)
- RAD18 (RAD18 E3 ubiquitin protein ligase)
- CHEK1 (checkpoint kinase 1)
- H2AX (H2A.X variant histone)
- ZMIZ2 (zinc finger MIZ-type containing 2)

Set: replication fork
The Y-shaped region of a replicating DNA molecule, resulting from the separation of the DNA strands and in which the synthesis of new strands takes place. Also includes associated protein complexes. (Gene Ontology, GO_0005657)
Link: http://amigo.geneontology.org/amigo/term/GO:0005657
